Nrxn2
Mus musculus, miEAA, NPInter mature

microRNAs (13):
mmu-miR-466i-3p mmu-miR-30c-2-3p mmu-miR-673-3p mmu-miR-466d-3p mmu-miR-30c-1-3p mmu-miR-466k mmu-miR-101a-3p mmu-miR-669d-5p mmu-miR-466h-5p mmu-miR-134-5p mmu-miR-1942 mmu-miR-466j mmu-miR-378a-3p
